Organism: Homo sapiens
Source: Harmonizome dataset Phosphosite Textmining Biological Term Annotations
Set type: biological term
Association: protein-biological term associations by occurrence of biological term in abstracts of publications describing phosphosite on protein
Measurement: association by text-mining

Genes (68):
ABL1 AKT1 AKT2 ATF2 ATF4 BAD CAMK2A CEBPB CHEK2 CREB1 CTNNB1 DCX EGFR EIF2S1 ERBB2 FLI1 GJA1 GRIA1 GRIA2 GSK3B H2AX H3C1 HAUS8 HSPB1 HSPB6
INPPL1 JUN KRT18 KRT8 L1CAM LSP1 MAP2K4 MAPK1 MAPK14 MAPK3 MAPK8 MAPK9 MAPT MARCKS MTOR NDRG1 NEDD4L NOS1 NOS3 PECAM1 PFKFB3 PIN4 PKD2 PPP1CA PRKAA1
PRPH PTK2 PTPN11 RB1 RGS9 RMDN3 RPS6 RPS6KA1 RPS6KB1 SLC12A1 SMAD3 SP1 SPACA1 TH TP53 TRIM28 VIM YY1

Gene list: immunostaining
